# acid secretion

Organism: Bos taurus
Source: Gene Ontology annotations
Aspect: biological process
Evidence codes: IEA electronic annotation

The controlled release of acid by a cell or a tissue.

Genes annotated directly (1):
- SLC22A16 (solute carrier family 22 member 16): involved in, IEA

Further genes annotated to more specific terms (7):
- CHRM5 (cholinergic receptor muscarinic 5)
- HRH2 (histamine receptor H2)
- KCNQ1 (potassium voltage-gated channel subfamily Q member 1)
- NHERF1 (NHERF family PDZ scaffold protein 1)
- SLC26A7 (solute carrier family 26 member 7)
- SLC51A (solute carrier family 51 member A)
- SLC51B (SLC51 subunit beta)

Identifier: GO:0046717
Parent terms: is a secretion
Child terms with annotated genes: gastric acid secretion (4); bile acid secretion (3)
